Organism: Homo sapiens
Source: DisGeNET, all sources
Class: Neoplastic Process

Score 0.1 to 0.3 (1):
- CDC73 (cell division cycle 73)

Score below 0.1, mostly text-mined (10):
- KRT19 (keratin 19)
- CALCA (calcitonin related polypeptide alpha)
- EZH1 (enhancer of zeste 1 polycomb repressive complex 2 subunit)
- F9 (coagulation factor IX)
- NCAM1 (neural cell adhesion molecule 1)
- TAS2R38 (taste 2 receptor member 38)
- PTCH1 (patched 1)
- RET (ret proto-oncogene)
- TERT (telomerase reverse transcriptase)
- CCDC6 (coiled-coil domain containing 6)

Disease: Thyroid Gland Oncocytic Adenoma
UMLS: C1336750
